spinocerebellar ataxia 14
Mus musculus, Rat Genome Database disease ontology annotations

An autosomal dominant cerebellar ataxia that is characterized by progressive ataxia, dysarthria and dysphagia, has material basis in mutation in the PRKCG gene.

Identifier: DOID:0050964
Synonyms: PRKCG-related condition; PRKCG-RELATED DISORDERS; SCA14; spinocerebellar ataxia type 14
Parent terms: is a autosomal dominant cerebellar ataxia
Evidence codes: IAGP association of genotype and phenotype; ISO sequence orthology

Genes annotated directly (1):
- Prkcg (protein kinase C, gamma): IAGP from MouseDO; ISO from CTD; ISO from OMIM; 1 more
